GO term: negative regulation of amino acid metabolic process
Species: Homo sapiens
Database: Gene Ontology annotations
Description: Any process that stops, prevents, or reduces the frequency, rate or extent of the chemical reactions and pathways involving amino acid.
Identifier: GO:0045763
Synonyms: down regulation of amino acid metabolic process; down-regulation of amino acid metabolic process; downregulation of amino acid metabolic process; negative regulation of amino acid metabolism
Parent terms: is a regulation of amino acid metabolic process; is a negative regulation of metabolic process
Regulates: negatively regulates amino acid metabolic process
Child terms with annotated genes: negative regulation of arginine catabolic process (2); negative regulation of amino acid biosynthetic process (4)
Aspect: biological process
Evidence codes: IEA electronic annotation

Genes annotated directly (1):
- BCKDK (branched chain keto acid dehydrogenase kinase): involved in, IEA

Further genes annotated to more specific terms (5):
ATCAY, ATP2B4, DAOA, GLS, MIR21
